Organism: Homo sapiens
Source: DisGeNET, all sources
Class: Disease or Syndrome

Score below 0.1, mostly text-mined (96):
CRP, CAT, SLC9A6, IL6, ALB, LTB4R, GAST, GALNS, IL1B, CXCL8, NT5E, TNF, SMUG1, NOD2, PAGR1, AGER, AQP4, AZU1, TSPO, CD44, CEACAM8, CHRM3, CTH, DECR1, ESR1,
F2R, FKBP1A, FKBP1B, FKBP2, FKBP3, FKBP4, FKBP5, FLNA, FSHMD1A, GABPA, CXCL2, HDLBP, HSPD1, ICAM1, IFNG, IL1A, IL10, IL17A, LOX, CD46, MMP9, MUC1, MYD88, NARS1, NFE2L2,
NHS, NKTR, GNE, NUCB1, SERPINE1, PLG, RELA, ROS1, SCO1, STAT2, SYT1, ADAM17, TFF1, TLR1, TLR4, SLBP, PSTPIP1, MYOM2, MSC, STAM2, BET1, TLR6, NES, PDCD10, FKBP9,
MAPK8IP2, PLA2G15, PPIL2, PANX1, IGHV1-69, IL22, HEBP1, PPIL1, FKBP7, PPIL3, ACSS2, FKBP10, GORASP1, WNK1, SPNS1, ACCS, PPIL4, AZIN2, TIRAP, PPIL6, GADL1

Disease: Abscess
UMLS: C0000833
